CREB1 (cAMP responsive element binding protein 1) (part 9 of 9)
Homo sapiens, UniBind robust binding sites

Method: ChIP-seq peaks with a well-placed motif match, within 1000 bases of a transcription start site; from most of the collection's experiments

Genes with a site, most supported first, continued:
AC116036.2, ACOX2, FAM107A, FAM3D-AS1, AC138057.1, PTPRG, FEZF2, SNTN, PSMD6-AS1, PRICKLE2-AS3, PRICKLE2-DT, ADAMTS9-AS2, ADAMTS9, MAGI1-IT1, PSMC1P1, TAFA4, ARL6IP5, EIF4E3, GPR27, ENSG00000285708, PROK2, UBE2Q2P9, MTCO3P47, ENSG00000242960, PDZRN3-AS1,
ENSG00000278934, CNTN3, RPS3AP15, ROBO1, AC017015.2, AC129807.1, VGLL3, MIR4795, POU1F1, HTR1F, LOC105377198, C3orf38, ENSG00000234629, LINC00879, EPHA6, LOC124909397, LOC105373999, GPR15, ENSG00000244153, ST3GAL6, ENSG00000239445, LINC00973, COL8A1, ADGRG7, ABI3BP,
ENSG00000242759, ENSG00000239828, LINC01215, MORC1, GCSAM, TBILA, CD200, LOC105374041, BTLA, CD200R1L, RMP64, NEPRO-AS1, BOC, CFAP44, SPICE1, ENSG00000285943, ENSG00000239280, GRAMD1C, H2BP3, DRD3, AC093010.2, TIGIT, MIR568, LSAMP, TUSC7,
MIR4447, ENSG00000243014, LINC03051, ARHGAP31, ADPRH, PLA1A, COX17, FSTL1, FBXO40, RNU4-62P, RN7SL172P, HCLS1, ILDR1, CD86, ENSG00000275348, SEMA5B, PDIA5, MYLK, KALRN, SLC12A8, RNU6-232P, OR7E130P, SLC41A3-AS1, LOC124909426, CFAP100,
CFAP100-DT, CHST13, TXNRD3, AC112482.2, ENSG00000289641, ENSG00000290035, ENSG00000288769, MGLL, RNU2-37P, RUVBL1-AS1, AC080005.1, JMJD4P1, H1-10, EFCAB12, PLXND1, TRH, LOC124906284, OR7E21P, ALG1L2, COL6A5, ENSG00000213264, TMEM108, AC079942.1, RAB6B, SLCO2A1,
KY, EPHB1, LOC102724019, FAIM, RBP1, NMNAT3, SPSB4, PXYLP1, RPL31P21, AC117383.1, LRRC78P, PLS1, PCOLCE2, SLC9A9, PLSCR4, ENSG00000279320, ZIC1, AGTR1, AC093001.2, ENSG00000240216, ENSG00000243822, TM4SF1, TM4SF1-AS1, TM4SF4, WWTR1,
WWTR1-AS1, ENSG00000242791, AC117386.1, ERICH6, ERICH6-AS1, MINDY4B, AADACP1, ENSG00000289315, RAP2B, MISO1, KCNAB1-AS1, LINC00880, RARRES1, LOC100287290, SCHIP1, TRIM59, TRIM59-IFT80, B3GALNT1, SPTSSB, LINC02067, AC131211.1, SLITRK3, LINC01322, MECOM, RNU4-38P,
CLDN11, ENSG00000285218, ENSG00000289233, GHSR, NAP1L5P1, NLGN1, NAALADL2, AC008180.2, TBL1XR1, LINC00501, LINC02015, LOC105374235, MFN1, LOC124906348, GAPDHP36, CCDC39-AS1, CCDC39, ENSG00000242068, RPL7AP25, AC125613.1, SOX2, ENSG00000289435, AC083801.2, MCF2L2, ENSG00000233885,
MAP6D1, PARL, RPSAP31, ENSG00000283765, ABCC5-AS1, EIF2B5, ENSG00000272721, MIR1224, EPHB3, AC107294.1, AC107294.3, C3orf70, EHHADH, MIR5588, IGF2BP2, ENSG00000283390, LINC02043, MCF2L2P1, FLJ42393, ENSG00000224563, TPRG1-AS2, MB21D2, PLAAT1, ATP13A4, ENSG00000225473,
ENSG00000232874, CPN2, AC106706.1, LINC01968, AC106706.2, FAM151AP1, XXYLT1-AS2, RN7SL36P, RPL24P6, APOD, SDHAP2, MIR570, ENSG00000224614, TM4SF19, ENSG00000273331, NAA50P2, ENSG00000225770, NRROS, ENSG00000288990, MELTF-AS1, BDH1, RPL36P7, MIR922, ENSG00000232832, ENSG00000226435,
ENSG00000291192, ENSG00000250238, ZNF876P, TMEM271, NEUID, DGKQ, RNF4, ENSG00000290180, MSANTD1, ENSG00000248840, RPL7AP29, OR7E99P, ENSG00000249844, AC105415.1, NSG1, ENSG00000280310, STK32B, CRMP1, JAKMIP1, C4orf50, JAKMIP1-DT, AC113615.1, BLOC1S4, ENSG00000245468, MIR4274,
LOC389199, GPR78, ENSG00000258507, ENSG00000251624, OR7E83P, FAM86MP, AC105916.1, RNA5SP155, ENSG00000246095, KLF17P2, CD38, FGFBP2, QDPR, SLIT2, AC097505.1, KCNIP4, ENSG00000248343, ENSG00000289849, ZCCHC4, SLC34A2, SEL1L3, ENSG00000251325, PCDH7, ENSG00000286596, AC110790.1,
LOC124900893, RNU6-573P, ARAP2, NWD2, PGCKA1, TLR1, FAM114A1, MIR574, TMEM156, AC108471.3, AC095057.4, RPL37P14, MIR4802, LIMCH1, ENSG00000249216, LINC00682, ENSG00000285454, ATP8A1, ENSG00000260519, ENSG00000250863, LINC02475, AC096586.1, GABRA2, ENSG00000249330, RPL21P52,
RNU6-838P, SPATA18, USP46, USP46-DT, GSX2, EXOC1L, RNU6-197P, ARL9, SPINK2, IGFBP7, IGFBP7-AS1, AC111197.1, AC019133.1, ADGRL3, ENSG00000288567, EXOC5P1, ENSG00000285711, EPHA5, EPHA5-AS1, LOC101927237, STAP1, TMPRSS11F, ENSG00000290407, LOC101930041, UGT2A3,
ENSG00000251685, UGT2B11, ENSG00000215110, PRR27, ENAM-AS1, NPFFR2, RASSF6, CXCL6, CXCL5, ENSG00000287037, EREG, PARM1, PPEF2, ENSG00000234036, AC092674.1, CXCL13, ANXA3, ENSG00000239793, NAA11, FGF5, CFAP299, PRKG2, ENSG00000252762, TMEM150C, HPSE,
WDFY3, WDFY3-AS2, ARHGAP24, PTPN13, PKD2, ENSG00000289034, RPL31P24, HERC6, ENSG00000249755, GPRIN3, SNCA, SNCA-AS1, CCSER1, GRID2, PDLIM5, ENSG00000227118, ENSG00000251437, DAPP1, BANK1, ENSG00000248161, ENSG00000224207, BDH2, ENSG00000248740, TACR3, AC004053.1,
RNU6-351P, TBCK, AIMP1, LEF1, LEF1-AS1, AC107071.1, ETNPPL, COL25A1, COL25A1-DT, ENSG00000250103, ENSG00000243280, TIFA, MIR302C, MIR302D, MIR367, MIR302A, MIR302CHG, MIR302B, AC106864.1, ARSJ, ENSG00000223605, PRSS12, ARLN, PDE5A, PRDM5,
ENSG00000250344, QRFPR, TRPC3, TRPC3-AS1, ENSG00000251526, AC097462.3, INTU, AC078850.2, ENSG00000280711, AC110751.1, PES1P1, AC015631.1, RN7SL382P, NDUFC1, NAA15, MGST2, IL15, INPP4B, GAB1, FREM3, ENSG00000285783, HHIP, HHIP-AS1, LOC124900792, ZNF827,
AC097372.1, MIR7849, POU4F2, TTC29, AC092435.1, ENSG00000287292, MAB21L2, RNA5SP168, AC107074.1, LINC02273, AC080078.1, RPS3AP18, DCHS2, FGA, FGG, LRAT, GUCY1B1, GLRB, GRIA2, ENSG00000287226, GASK1B-AS1, NUDT19P5, LOC101928007, NPY1R, MARCHF1,
ENSG00000229204, AADAT, LINC02174, GALNTL6, MIR548T, RNU6-1096P, LINC02269, LINC02268, MIR4276, ASB5, LINC01098, TEMN3-AS1, ENSG00000177822, AC108142.1, WWC2-AS1, LOC124900824, STOX2, AC099343.2, ENSG00000254233, CENPU, AC084871.1, MIR3945HG, MIR3945, ENSG00000289197, AC093824.2,
FAM149A, RNU6-1055P, F11-AS1, MTNR1A, ENSG00000272297, FAT1, AC093909.2, LOC101930028, LINC01262, RNA5SP174, RNA5SP175, DUX4L8, PLEKHG4B, LRRC14B, ENSG00000248925, PDCD6, PDCD6-AHRR, AHRR, SLC9A3, ENSG00000250385, ZDHHC11, AC122719.2, LINC01511, ENSG00000271119, ENSG00000291055,
AC112176.1, IRX2, ENSG00000186493, ENSG00000289075, ENSG00000248118, IRX1, ENSG00000259603, AC025773.1, LINC01020, AC010451.1, AC010451.2, ENSG00000250529, ALG3P1, NSUN2, SRD5A1, ENSG00000205976, LINC02142, LOC105374645, ENSG00000279075, AC027335.1, ENSG00000280368, CMBL, LINC02213, ENSG00000279450, ANKRD33B,
ENSG00000251196, CCT6P2, MARK2P5, MARCHF11, ENSG00000250448, MYO10, AC026790.1, AC026785.3, LINC02217, CDH18, AC010387.1, AC113370.1, PURPL, CDH6, PDZD2, AC022447.2, RXFP3, ENSG00000271874, AC025754.1, PRLR, UGT3A1, SLC1A3, AC008957.2, WDR70, C9,
DAB2, ENSG00000289699, AC114977.2, SNORD72, ENSG00000240281, PRELID3BP5, ENSG00000250711, NIM1K, PAIP1, FGF10, EMB, PARP8, AC008808.1, LINC02106, AC091860.2, ENSG00000249270, PELO, ITGA1, MOCS2, MOCS2-DT, GPX8, PLPP1, SLC38A9, ANKRD55-AS1, ENSG00000248727,
RPL26P19, ENSG00000271257, PDE4D-AS1, ENSG00000214244, PART1, ENSG00000273701, ENSG00000275634, LOC643307, HTR1A, RNF180, RGS7BP, SHISAL2B, RPS2P23, NLN, SGTB, LOC124900212, AC010359.3, ENSG00000250313, AC010280.1, AC010273.2, ENSG00000215006, RNU6-724P, CARTPT, MAP1B, ENSG00000285804,
ENSG00000249149, ARHGEF28, ENSG00000288883, GCNT4, ENSG00000242198, SV2C, OTP, AC108482.2, ENSG00000249372, LHFPL2, BHMT, RNY3P1, CMYA5, AC008434.1, ACOT12, SSBP2, ENSG00000249664, AC104118.1, VCAN, EDIL3, EDIL3-DT, ENSG00000205449, ENSG00000290550, RNU6-804P, ENSG00000289462,
ENSG00000245526, ENSG00000289008, ENSG00000288740, AC074132.1, GPR150, RHOBTB3, AC008840.1, ENSG00000249746, AC020900.1, AC008522.1, RPS9P3, MTND4LP5, MTCO3P22, MTND4P35, MTND3P19, NUDT12, USP7P1, TSLP, EPB41L4A, EPB41L4A-DT, MCC, TRIM36, TMED7, TMED7-TICAM2, ENSG00000248295,
SEMA6A-AS1, AC093534.2, FTMT, SNCAIP, ENSG00000272139, SNCAIP-AS2, LINC02201, AC025465.3, LINC02240, ENSG00000250602, MEGF10, MEGF10-DT, AC010424.3, FBN2, SLC27A6, ADAMTS19, ENSG00000290020, ACSL6, ENSG00000231585, ENSG00000281938, PDLIM4, ENSG00000230612, CCNI2, SEPTIN8, ENSG00000248245,
ENSG00000250409, ENSG00000271128, EPIST, PITX1-AS1, AC008406.1, NEUROG1, CXCL14, AC034206.1, ENSG00000164616, TRPC7, SPOCK1, GFRA3, SNORD63B, CTNNA1-AS1, MZB1, PROB1, RNU5B-4P, CXXC5, CXXC5-AS1, RNU6-236P, NRG2, HBEGF, AC008438.2, CD14, PCDHA3,
AC005609.5, PCDHA11, PCDHA12, ENSG00000278915, PCDHAC1, PCDHAC2, AC010223.1, PCDHB3, PCDHB10, AC244517.4, PCDHB13, PCDHGA11, PCDHGC4, FGF1, RNU7-156P, ENSG00000249881, MIR5197, SH3RF2, GRXCR2, RBM27, RBM27-POU4F3, PPP2R2B, DPYSL3, JAKMIP2, ENSG00000249834,
AC116312.1, ABLIM3, AFAP1L1, ENSG00000253865, ARSI, ENSG00000254333, SYNPO-AS2, SMIM3, CLMAT3, AC011374.2, HAND1, GEMIN5, HAVCR1, ENSG00000253653, AC008676.1, AC025437.2, AC091979.2, ENSG00000279204, ADRA1B, CCNJL, LOC102546299, FBLL1, C5orf58, TLX3, ENSG00000275038,
ENSG00000213386, AC110011.1, NKX2-5, MIR8056, AC008663.1, ENSG00000253959, LINC01484, AC011333.1, ENSG00000251670, MIR4634, DRD1, AC139493.2, GPRIN1, LINC01574, ZNF346, NSD1, ENSG00000248996, DOK3, OR1X5P, COL23A1, ZNF354B, ZFP2, GRM6, ENSG00000253144, GFPT2,
LOC102725231, FOXO1B, LOC729707, TRIM7, SNORD96A, ENSG00000233937, ANKRD18FP, IRF4, EXOC2, ENSG00000271727, AL033381.2, ENSG00000289842, MIR6720, AL359852.2, AL445309.1, SLC22A23, AL162718.3, PSMC1P11, CDYL-AS1, ENSG00000220446, FARS2-AS1, ENSG00000216360, NRN1, MIR7853, MIR5683,
LY86, ENSG00000287497, LOC105374901, AL158817.1, AL139095.5, SNRNP48, ENSG00000217746, ENSG00000285216, ENSG00000238076, LOC100422564, ENSG00000237685, AL022724.3, ADTRP, EDN1, PHACTR1, AL008729.2, RPS4XP7, AL353152.2, ENSG00000234261, 5S_rRNA, RNU6-1114P, GMPR, AL133405.2, RBM24, ENSG00000287559,
ENSG00000288812, ENSG00000218976, AL022726.1, ENSG00000287483, AL031767.1, AL512380.1, AL512380.2, NGRNP4, LOC100129616, ENSG00000290589, NRSN1, DCDC2, MRS2, ALDH5A1, LOC105374981, ENSG00000262400, H2BC2P, H2AC2P, SLC17A1, SLC17A3, ENSG00000242387, U91328.3, H1-2, HFE, H3C5P,
H2AC9P, H1-3, H3C8, H3C9P, ENSG00000290032, AL009179.3, H3C10, H3C12, ZKSCAN8, ENSG00000226314, ZSCAN9, ENSG00000287279, OR2P1P, OR2G1P, OR2H2, MOG, HLA-V, ENSG00000227262, HLA-K, HCG9, RNF39, TRIM40, TRIM15, C6orf136, PPP1R18,
RN7SL353P, GTF2H4, ENSG00000288473, VARS2, SFTA2, ENSG00000233529, TCF19, CCHCR1, POU5F1, ENSG00000228432, AL671883.3, MICB-DT, LTA, ENSG00000289406, DDAH2, SNORD48, SNORD52, SLC44A4, ATF6B, HLA-DRB5, HLA-DQB1-AS1, ENSG00000235040, HLA-DQA2, RPL32P1, RNY4P10,
ENSG00000289975, TAPBP, ZBTB22, LINC00336, LINC01016, GRM4, RPL7P25, ATP6V1FP1, TCP11, SCUBE3, MIR7111, LOC124901310, SRPK1, SLC26A8, ENSG00000285888, MIR4462, LOC100128655, SAYSD1, KCNK17, RNU6-250P, ADCY10P1, AL031778.1, ENSG00000279284, LINC01276, ENSG00000230913,
PGC, TRERF1, PEX39, PTK7, CRIP3, ENSG00000219222, DLK2, RSPH9, AL136131.3, LOC105375070, LOC124901321, SCIRT, AL109615.4, TMEM63B, MRPL14, RUNX2, ENSG00000271857, ENSG00000261080, RCAN2-DT, PLA2G7, MEP1A, RHAG, CRISP2, LOC100505985, PKHD1-AS1,
ENSG00000270382, HCRTR2, HMGCLL1, NPM1P36, KIAA1586, ENSG00000216687, RBBP4P4, ENSG00000289911, ENSG00000270521, COL19A1, ENSG00000237643, SDHAF4, NDUFAB1P1, MIR30A, RIMS1, KCNQ5, ENSG00000285844, LOC105377858, COL12A1, COX7A2, ENSG00000238156, RPL26P20, HTR1B, MEI4, LCAL1,
ENSG00000231533, ELOVL4, LOC124901351, AL359693.1, AL078599.2, TPBG, ENSG00000286875, PRSS35, RIPPLY2, AL139232.1, SMARCE1P2, ENSG00000287294, ENSG00000218561, ENSG00000217769, ENSG00000220240, ENSG00000213204, CFAP206, PM20D2, PM20D2-AS1, TUBB3P1, ENSG00000289988, ENSG00000224944, EPHA7, ENSG00000287683, MANEA,
MANEA-DT, FUT9, FUT9-DT, GPR63, TSTD3P, NPM1P38, SIM1, GRIK2, POPDC1, POPDC1-AS1, POPDC3, RPL35P3, ENSG00000284999, ENSG00000289020, RNU6-117P, RPS24P12, SCML4, ARMC2, SMPD2, PPIL6, WASF1, CDC40, RNU6-1115P, GTF3C6, ENSG00000226440,
ENSG00000281613, LAMA4, RPSAP45, ENSG00000236347, LINC02541, ENSG00000289198, NT5DC1, LOC124901385, CALHM6, ENSG00000234117, RSPH4A, ZUP1, FAM162B, VGLL2, SLC35F1, GJA1, LOC124901391, CLVS2, AL591428.1, NKAIN2, RNF217, RNF217-AS1, ENSG00000217404, SAMD3, TMEM200A,
LOC100421246, ENPP1, LOC100421775, CCN2, ENSG00000280155, MOXD1, VNN3P, TCF21, TARID, ENSG00000220378, LINC01010, MYB, LOC124901407, ENSG00000236378, LOC101928373, PEX7, RPL7AP37, IL20RA, IL22RA2, OLIG3, ENSG00000213108, ENSG00000230533, LINC02539, ENSG00000229922, LOC124900217,
TXLNB, LOC102723690, ENSG00000288714, ENSG00000234147, RPS3AP23, ENSG00000236822, ENSG00000217495, RNA5SP221, ENSG00000257065, ENSG00000280148, ZC2HC1B, ENSG00000289851, STXBP5, SAMD5, AL513164.1, UST, LOC124901426, AL031056.1, TAB2-AS1, CCT7P1, RAET1G, CCDC170, ESR1, AL356311.1, CNKSR3,
LOC101928868, RPL31P29, TIAM2, TFB1M, ENSG00000285797, ENSG00000287092, ENSG00000289830, AL355297.3, SNX9-AS1, SYTL3, TAGAP, ENSG00000288845, FNDC1, FNDC1-AS1, MAS1, AL035691.1, LPAL2, ENSG00000276960, PACRG-AS1, AL137005.1, Z97205.1, AL627443.3, ENSG00000280057, AL023775.2, CCR6,
UNC93A, LINC02538, ENSG00000287594, ENSG00000289838, ENSG00000229921, AL606970.1, THBS2, AL135910.1, LINC00242, AL603783.1, LOC102724511, LOC105378153, RPL12P23, DLL1, AC093627.7, LOC105375118, PRKAR1B-AS1, GPER1, TMEM184A, ELFN1, NUDT1, MRM2, ENSG00000286192, IMMP1LP3, ENSG00000271163,
BRAT1, IQCE, CARD11, CYP3A54P, FOXK1, RADIL, ENSG00000290673, ZNF890P, ENSG00000188365, AC093620.1, TNRC18, ENSG00000273084, LINC02983, RNF216-IT1, RNU6-218P, LOC124901582, MIR3683, LOC107986763, ENSG00000244167, MIOS, ENSG00000272894, ENSG00000233108, NXPH1, AC004160.1, TAS2R2,
SCIN, LOC107986768, AC011891.2, EEF1A1P26, CRPPA, LINC02889, ENSG00000280340, ENSG00000232492, TMEM196, MACC1-OT1, ITGB8-AS1, ABCB5, DNAH11, RAPGEF5, ENSG00000105889, STEAP1B-AS1, SNHG26, ENSG00000231328, HOXA6, HOXA9, HOXA11-AS, EVX1, EVX1-AS, ENSG00000224322, ENSG00000286478,
AC005013.1, ENSG00000235669, WIPF3, SCRN1, MIR550A1, MIR550B1, ENSG00000235859, AC005154.3, ENSG00000281039, ADCYAP1R1, RP9P, RPS29P14, BMPER, RNU6-565P, CDCA3P1, EPDR1, TRGJP, TARP, TRGV8, TRG-AS1, AMPH, ENSG00000106540, AC004837.3, AC004837.2, LINC01449,
PSMA2, MRPL32, ENSG00000256646, HECW1, AC005537.1, LOC124901619, MRPS24, DBNL, ENSG00000288746, AEBP1, GCK, YKT6, AC004847.1, ENSG00000290107, SYSRN, ENSG00000224547, ENSG00000225507, VWC2, LINC01446, EGFR-AS1, AC099681.2, ENSG00000223559, MIR3147HG, MIR3147, ENSG00000280225,
ENSG00000287699, ENSG00000213642, ENSG00000286456, ENSG00000289108, ENSG00000177418, ENSG00000232546, CT66, GALNT17, STX1A, METTL27, ENSG00000277072, ENSG00000289346, ENSG00000290833, GTF2IRD2B, PMS2P2, STAG3L1, PMS2P3, ENSG00000290729, SRRM3, LINC03009, FGL2, APTR, PHTF2, MAGI2, GNAI1,
CD36, ENSG00000289996, CACNA2D1, ENSG00000230244, ABCB1, STEAP4, LOC105375387, DPY19L2P4, STEAP1, LRRD1, AC000065.2, AC000065.1, HEPACAM2, MIR489, ENSG00000278388, AC003092.1, SGCE, PEG10, PPP1R9A, ENSG00000231153, ENSG00000271159, DYNC1I1, DLX5, MIR5692C2, BHLHA15,
NPTX2, ENSG00000288889, TMEM130, COPS6, PVRIG, SPDYE3, TSC22D4, ENSG00000289760, ACTL6B, TRIM56, SERPINE1, NAT16, CLDN15, AZGP1P2, COL26A1, AC005096.1, ENSG00000290830, RNU6-1136P, PSMC2, ENSG00000235354, LHFPL3, PIK3CG, LAMB1, NRCAM, DNAJB9,
THAP5, LOC105375448, ENSG00000227968, ENSG00000287011, ENSG00000223646, GPR85, MDFIC, LINC03189, CAV2-DT, CAV2, ENSG00000275359, ENSG00000276100, ST7-AS2, CFTR, CFTR-AS1, KCND2, RPL18P4, FEZF1, FEZF1-AS1, WASL, WASL-DT, SPAM1, TMEM229A, AC006148.1, LOC100420864,
RPL31P39, GRM8, RBM28, RNU7-27P, PRRT4, ENSG00000242588, ENSG00000273270, FLNC, KCP, IRF5, TNPO3, TPI1P2, ENSG00000241102, AC011005.4, LINC03008, CHCHD3, RNU6-92P, LRGUK, ENSG00000273297, AKR1B1, AKR1B15, AC083870.1, AC083862.2, MIR6509, CNOT4,
ENSG00000271414, AC015987.1, ENSG00000289600, DGKI, ENSG00000289438, CREB3L2-AS1, LOC107986749, ATP6V0A4, TMEM213, KIAA1549, IFT56, HIPK2, DENND2A, ENSG00000285904, ADCK2, TMEM178B, AC005692.2, AC073878.2, AGK-DT, AC004918.4, TRBV7-2, TRBV9, TRBV10-1, TRBV7-7, TRBV21-1,
TRBV23-1, EPHA1, OR2F1, RNY4, ZNF212, NOS3, AC010973.1, DRC11L, WDR86, WDR86-AS1, AC006348.1, DPP6, HTR5A, ENSG00000217825, CNPY1, AC009403.3, ENSG00000270584, MNX1, ENSG00000243479, LOC105375610, ENSG00000280266, ENSG00000285821, VIPR2, LOC401442, AC026950.2,
CLN8-AS1, ARHGEF10, ENSG00000289473, MIR7160, ENSG00000288580, GS1-24F4.2, XKR5, ENSG00000255128, ENSG00000291048, LOC105379224, AC087269.3, MFHAS1, ENSG00000248538, AC079200.1, AF131216.5, LINC00208, LOC105379242, GATA4, ENSG00000255144, AC107918.5, ENSG00000254817, OR7E8P, OR7E10P, MIR3926-1, MIR3926-2,
LOC105379292, TUSC3, FGF20, ZDHHC2, MTMR7, ENSG00000280453, AP006248.6, ENSG00000254054, MTND4LP26, ENSG00000271654, AC025062.3, NAT2, SH2D4A, CSGALNACT1, AC021613.1, ENSG00000280215, GFRA2, DOK2, DMTN, REEP4, LGI3, PHYHIP, ENSG00000254064, SORBS3, C8orf58,
TNFRSF10C, TNFRSF10D, LOXL2, LOC105379327, NKX2-6, AC012574.1, ENSG00000254002, ADAM7-AS2, NEFM, ENSG00000253535, AF106564.1, AC107373.2, NEFL, MIR3622B, MIR3622A, PNOC, AC021678.2, AC025871.2, FZD3, LOC107986935, MIR3148, RBPMS-AS1, WRN, PURG, NRG1,
LOC128092250, RN7SL621P, DUSP26, ENSG00000253569, UNC5D, KCNU1, AC091182.2, AC124067.4, ADGRA2, ADRB3, ENSG00000285880, STAR, RNU6-323P, AC067817.1, PLEKHA2, HTRA4, ZMAT4, AC009630.2, NKX6-3, ENSG00000289514, ENSG00000271938, ENSG00000289603, AC103724.3, VDAC3, CYP4F44P,
ENSG00000254145, ASNSP1, ENSG00000254348, ENSG00000290028, RNU6-665P, ENSG00000287959, ENSG00000279881, LOC101929268, SNAI2, ENSG00000288761, LOC100422267, AC064807.3, ST18-AS3, ENSG00000253924, ALKAL1, NPBWR1, AC022034.4, RNU6ATAC32P, RP1, XKR4, XKR4-AS1, SNORA1B, PENK, PENK-AS1, LINC00968,
AC104051.1, FAM110B, UBXN2B, AC105150.1, TOX-DT, TOX, CA8, AC022182.1, CLVS1, AC091173.1, NKAIN3, ENSG00000285971, TTPA, LOC105375875, BHLHE22-AS1, LOC105375878, ENSG00000285655, C8orf44, PREX2, ENSG00000254332, SULF1, SLCO5A1, ENSG00000247570, PRDM14, ENSG00000253173,
ENSG00000213003, TRPA1, SBSPON, AC111149.2, LY96, RNU6-1300P, LOC105375903, AC103952.1, MIR2052HG, CRISPLD1, CASC9, RNU6-1220P, PKIA, IL7, ENSG00000285744, LOC124902076, LOC101927040, AC036214.2, ENSG00000276418, MIR5708, RPS5P5, RNU7-174P, ZNF704, LOC105375924, ENSG00000254014,
FABP5, ENSG00000254027, ENSG00000290914, RALYL, ENSG00000253655, CA3, CA2, ENSG00000253549, PSKH2, WWP1-AS1, ENSG00000275103, RNU6-925P, NECAB1, LOC105375635, RUNX1T1, AC104211.3, ENSG00000254387, RPS4XP10, ENSG00000261437, RPS15AP26, RNU6-1209P, GDF6, RNU6-1172P, ERICH5, NIPAL2,
OSR2, AC016877.3, VPS13B, VPS13B-DT, RGS22, MIR4471, ENSG00000253666, ANKRD46, RNU4-83P, LINC02845, RPS12P15, RPL5P24, BAALC, ENSG00000236939, RIMS2, ENSG00000253477, ENSG00000285982, ZFPM2, ANGPT1, RSPO2, TMEM74, KCNV1, ENSG00000225885, AC021733.4, CCN3,
DSCC1, DEPTOR, ENSG00000245330, COL14A1, ENSG00000250290, SNTB1, ENSG00000272502, HAS2, ENSG00000253410, ENSG00000254294, NTAQ1, FBXO32, AC135166.1, AC090753.1, MTSS1, RN7SL329P, LINC02964, LRATD2, LOC105375754, MIR1204, MIR5194, LOC124902027, LOC124902026, ADCY8, SNORA72,
KCNQ3, AF230666.1, ENSG00000271240, ENSG00000278454, LOC101927845, FAM135B, COL22A1, KCNK9, ENSG00000280326, AGO2, ENSG00000280303, ARC, ENSG00000289411, LY6K, LY6E, ENSG00000247317, ENSG00000291308, AC067930.3, GFUS, ENSG00000181135, MAPK15, NRBP2, SPATC1, ENSG00000204791, WDR97,
HGH1, SCX, SCRT1, CPSF1, AC233992.3, FOXH1, GPT, ENSG00000290885, RN7SL395P, ENSG00000231808, ZNG1A, DOCK8, DOCK8-AS1, RPL12P25, DMRT1, DMRT3, DMRT2, VLDLR, VLDLR-AS1, LINC01231, AL137071.1, SLC1A1, SPATA6L, AK3, AL353151.2,
INSL4, PTPRD, PTPRD-DT, LURAP1L, LOC100130801, AL161449.2, ENSG00000289969, ENSG00000237137, CDCA4P1, CER1, ENSG00000291185, BNC2, AL442638.1, AL391834.2, ACER2, SLC24A2, AL158077.2, GLRX3P1, IFNWP19, MIR31HG, TUBB8P1, TUSC1, IFT74-AS1, MOB3B, ENSG00000285103,
LINGO2, ENSG00000225347, ACO1, RIGI, TMEM215, ENSG00000236796, ANKRD18B, PRSS3P4, ENSG00000231991, TRBV23OR9-2, AL356489.1, AL356489.4, UBE2R2-AS1, RNU4ATAC11P, SNORD121B, SPMIP6, DNAI1, FAM219A, ENHO, RPP25L, SIGMAR1, DNAJB5-DT, DNAJB5, LOC100420114, ENSG00000279489,
TESK1, ENSG00000288586, ARHGEF39, AL133410.1, NPR2, CLTA, MELK, MIR4540, ENSG00000250850, ENSG00000236156, AL513165.1, EXOSC3, IGFBPL1, FRG1HP, MIR4477A, ENSG00000274680, ENSG00000231454, MYO5BP2, ENSG00000232815, MIR4477B, LINC01506, ENSG00000288771, ENTREP1, ENSG00000289163, GDA,
LINC01504, LOC101927234, ALDH1A1, AL451127.2, ENSG00000224825, AL137018.1, TRPM6, FOXB2, GNA14, ENSG00000237072, LOC442427, ENSG00000290551, RASEF, AL499602.1, QNG1, AL161447.2, GAS1RR, ENSG00000275017, LINC02843, S1PR3, MIR3153, SEMA4D, LOC101927847, AL158071.4, ENSG00000229694,
LOC105379829, ENSG00000290644, WNK2, BARX1, BARX1-DT, MIRLET7D, MIR6081, ENSG00000223849, AL354861.3, LOC112268039, RNU6-1160P, CCDC180, ENSG00000228957, MIR6854, GALNT12, LOC124902229, ENSG00000277465, DPPA3P10, TMEFF1, ACTG1P19, GAPDHP26, PLPPR1, AL390962.1, ENSG00000242111, OR13C5,
NIPSNAP3B, CT70, SLC44A1, ENSG00000289227, TMEM38B, ZNF462, AL359552.1, ENSG00000289987, ACTL7B, ACTL7A, FRRS1L, EPB41L4B, SVEP1, LPAR1, GNG10, ENSG00000259953, FAM225A, WDR31, BSPRY, ENSG00000227482, KIF12, AKNA, ENSG00000235797, ENSG00000230284, TNFSF8,
BRINP1, DAB2IP, OR1L1, ENSG00000261094, MIR600, MIR601, DENND1A, AC006450.2, NEK6, ENSG00000236643, RN7SL30P, PBX3, AL356309.1, AL161731.1, RALGPS1, AL162586.2, AK1, LCN2, TMSB4XP4, MIR219A2HG, MIR219B, MIR219A2, ENSG00000234705, TBC1D13, SH3GLB2,
IER5L, ENSG00000224307, ENSG00000179082, ENSG00000236146, LOC105376292, PRRX2, PRRX2-AS1, AL158207.2, AL136141.1, NCS1, HMCN2, ENSG00000289933, ENSG00000236658, LAMC3, AL157938.4, NTNG2, AL445645.1, SURF6, ADAMTS13, SARDH, WDR5, ENSG00000273249, PAEP, LOC107987142, ENSG00000279813,
CCDC187, CARD9, ENSG00000289701, INPP5E, AL592301.1, NOTCH1, NALT1, MIR4674, DIPK1B, LCN8, LCN15, CCDC183-AS1, PTGDS, ENSG00000284341, LRRC26, RNF224, SLC34A3, ENSG00000270259, PNPLA7, MIR602, MT-TT, MT-TP, KRT18P53, ENSG00000185960, CRLF2,
P2RY8, ENSG00000169084, ZBED1, ASS1P4, PRKX, RPS5P8, GPR143, FRMPD4, PRPS2, AC079171.1, RAB9A, GPM6B, ACE2, ENSG00000289237, ENSG00000222736, NHS, SCML2, ADGRG2, MAP3K15, CNKSR2, LOC124905258, PTCHD1, ENSG00000289472, SNRPEP9, PCYT1B,
ENSG00000233243, MAGEB1, NR0B1, TASL, DMD, ENSG00000233928, AL591378.1, CFAP47, AL121578.3, AF241728.1, MID1IP1, AF241728.2, ENSG00000289122, LINC03099, ENSG00000214045, NDP-AS1, NDP, FUNDC1, MIR222, MIR221, ENSG00000270069, ENSG00000236751, ENSG00000270499, CHST7, ENSG00000226048,
AL591503.1, CFP, ENSG00000283743, ENSG00000188459, EBP, ENSG00000286268, PIM2, KCND1, PLP2, SYP, DGKK, SHROOM4, CENPVL3, EIF4A2P4, WNK3, MAGED2, ENSG00000227486, KLF8, NBDY, SPIN3, ZXDB, LINC01278, MIR1468, AMER1, AL356317.2,
MSN, MIR223HG, BMI1P1, STARD8, EFNB1, NALF2, LOC105373244, SLC7A3, IL2RG, ENSG00000285171, ITGB1BP2, CXCR3, NHSL2, RTL5, PIN4, CITED1, NAP1L6P, CDX4, ZDHHC15, MAGEE1, P2RY10, GPR174, TBX22, SH3BGRL, HMGN5,
ENSG00000237211, UBE2DNL, APOOL, POF1B, MIR361, DACH2, ENSG00000226081, CALM1P1, DIAPH2, SYTL4, XKRX, ENSG00000231643, RNU6-587P, TCEAL2, FOXN3P1, AL035427.1, AL035427.2, TCEAL7, TMSB15B, ENSG00000231728, ENSG00000288597, H2BW2, IL1RAPL2, NRK, CLDN2,
MORC4, DNAAF6, NUP62CL, MID2, ENSG00000225728, ENSG00000237863, IRS4, KCNE5, ENSG00000237319, ENSG00000289870, MIR3978, AMMECR1, CHRDL1, ENSG00000220541, RBMXL3, BX119904.2, ENSG00000213526, RPL12P43, SOWAHD, ENSG00000237757, H3P46, ENSG00000181511, GRIA3, RNU7-69P, TENM1,
DCAF12L2, SASH3, ARHGAP36, LINC01201, IGSF1, HS6ST2, GPC4, RNU6-203P, GPC3, ENSG00000223749, LINC00629, PLAC1, SAGE1, CT45A10, MAP7D3, SNORD61, GPR101, Z96074.1, FGF13-AS1, CXorf66, HAPSTR2, SOX3, SLITRK4, HNRNPCP10, AFF2,
AC002368.1, MAGEA8, ENSG00000230899, MAMLD1, HMGB3, ENSG00000270916, GPR50, GPR50-AS1, GABRE, MAGEA10, ENSG00000231937, LOC100533997, PNMA5, PNMA3, ENSG00000260081, CCNQ, AC245140.1, SNORA70, ATP6AP1, ATP6AP1-DT, LAGE3, RN7SL697P, GAB3, CLIC2, ENSG00000237801,
TGIF2LY, TBL1Y, MTND6P1, MTCYBP1, ENSG00000274231, DUX4L17, ENSG00000286009, NLGN4Y, ENSG00000234620, TTTY14, ENSG00000235857
